# periplasmic side of cell outer membrane

Organism: Pseudomonas aeruginosa PAO1
Source: Gene Ontology annotations
Aspect: cellular component
Evidence codes: IBA biological aspect of ancestor

The leaflet of a outer cell membrane that faces the periplasm, including any protein embedded in, attached to, or peripherally associated with it.

Genes annotated directly (1):
- PA4423 (hypothetical protein): is active in, IBA

Further genes annotated to more specific terms (3):
- bamD
- opr86 (outer membrane protein Opr86)
- omlA (outer membrane lipoprotein OmlA)

Identifier: GO:0031241
Synonyms: internal leaflet of cell outer membrane; internal side of cell outer membrane; internal side of outer membrane
Parent terms: is a side of membrane; part of cell outer membrane
Child terms with annotated genes: Bam protein complex (3)
